ceh-14 (LIM/homeobox protein ceh-14)
Caenorhabditis elegans, GTRD 18.06

Method: at least one ChIP-seq meta-cluster of the factor in the promoter, -1000 to +100 bp from the transcription start site

Bound genes (152):
R11.t3, malt-1, K11H12.13, rpl-15, emb-1, C42D8.14, F44E7.17, C51F7.4, mog-4, F54C9.14, akap-17A, T03E6.13, duo-3, enu-3.1, snr-1, F22F1.t6, C06A1.9, K11H12.8, T21B4.19, smrd-1, K01G5.10, F31F7.5, eel-1, F57B10.17, sup-5,
R10D12.13, K08E7.t1, F56D12.10, ZK265.10, F47E1.t1, rps-28, snx-13, Y41D4B.4, K11H12.12, cpsf-1, M02F4.t1, ZC455.t1, F15G9.t1, lig-4, M01F1.9, ears-2, tre-1, sor-3, Y71G12B.30, F47E1.13, C16C10.4, rab-7, npp-6, iff-2, F32E10.10,
K08E7.11, T06C12.16, W03C9.9, T21B4.t1, ttll-4, eif-3.B, R11.t2, F15G9.8, dnj-28, C07H6.2, srh-269, ZK994.7, mex-1, K08E7.12, ndua-2, ZK643.9, ajm-1, F44E7.4, idhg-1, T03F7.14, eif-3.I, nmad-1, swsn-3, T19B4.9, T21B4.18,
F22F1.9, F55A11.13, rpr-1, F59C6.15, ceh-38, T03E6.t1, F32D8.13, ttc-7, F31F7.6, cdc-48.1, ZC455.14, fld-1, sre-23, nrde-2, ZK994.t2, K10D2.5, uncp-18, Y37A1B.336, F55A11.10, ecps-1, C42D8.t1, T22C1.1, nsf-1, R11.t1, F39G3.3,
pdhk-2, F54C9.12, Y37A1B.333, Y37A1B.332, B0523.6, F15G9.t2, supr-1, Y32B12B.4, C04E7.7, chaf-2, F59C6.18, plrg-1, spgt-1, C04E7.t1, mtcu-2, mlcd-1, rae-1, dnj-29, mir-52, T19B4.8, T03F7.8, F26F2.7, bag-1, F22F1.6, mrck-1,
rpl-35, M02F4.t2, C26B2.7, K12H4.5, ddp-1, dad-1, algn-13, tasp-1, spe-48, W03C9.5, hach-1, rnf-121, sec-61.G, adr-1, F55A11.11, atx-2, fbxa-221, Y62F5A.12, atad-3, Y37A1B.337, prp-19, rpl-3, F59C6.19, Y49F6B.2, C51F7.3,
col-71, spd-5
